Organism: Homo sapiens
Source: DGIdb

Targets (4):
- AR (androgen receptor): DTC
- NFE2L2 (NFE2 like bZIP transcription factor 2): DTC
- VDR (vitamin D receptor): agonist; ChEMBL, TEND, TTD, TdgClinicalTrial
- EHMT2 (euchromatic histone lysine methyltransferase 2): DTC

Compound: ERGOCALCIFEROL
